# nemaline myopathy 8

Organism: Danio rerio
Source: Alliance of Genome Resources disease annotations
Evidence codes: IEA electronic annotation

A nemaline myopathy characterized by fetal akinesia or hypokinesia, followed by contractures, fractures, respiratory failure, and swallowing difficulties apparent at birth that has material basis in homozygous or compound heterozygous mutation in the KLHL40 gene on chromosome 3p22.

Associated genes (2):
- klhl40a (kelch like family member 40a): implicated via orthology, IEA based on KLHL40 (Hsa), Klhl40 (Mmu)
- klhl40b (kelch like family member 40b): implicated via orthology, IEA based on KLHL40 (Hsa), Klhl40 (Mmu)

Identifier: DOID:0110930
Synonyms: NEM8; nemaline myopathy 8, autosomal recessive
Parent terms: is a autosomal recessive disease; is a nemaline myopathy
